# flavonol 3-sulfotransferase activity (GO:0047894)

Organism: Homo sapiens
Source: miEAA, GO Annotations indirect mature

microRNAs (3):
- hsa-miR-199a-5p
- hsa-miR-631
- hsa-miR-124-3p
